Compounds and their targets, Probes & Drugs
Organism: Homo sapiens

PD241568: BCHE (biochemical pActivity 5.71); ACHE (biochemical pActivity 5.76); BACE1 (biochemical pActivity 6.01)
PD177876: BCHE (biochemical pActivity 5.72)
PD182005: BCHE (biochemical pActivity 5.72)
PD135645: BCHE (biochemical pActivity 5.75); ACHE (covalent)
PD135925: BCHE (biochemical pActivity 5.75); ACHE (covalent)
PD178774: BCHE (biochemical pActivity 5.77)
PD180383: BCHE (biochemical pActivity 5.77)
PD186691: BCHE (biochemical pActivity 5.77)
KUWANON E: BCHE (biochemical pActivity 5.77); ACHE (biochemical pActivity 5.51)
MORUSINOL: BCHE (biochemical pActivity 5.77); ACHE (biochemical pActivity 5.51)
CYCLOMORUSIN: BCHE (biochemical pActivity 5.77); ACHE (biochemical pActivity 5.51)
PD182007: BCHE (biochemical pActivity 5.8)
CES2A-IN-2: BCHE (biochemical pActivity 5.8)
PD182928: BCHE (biochemical pActivity 5.8); ACHE (biochemical pActivity 6.0)
WAY-311501: BCHE (biochemical pActivity 5.81)
BW284C51: BCHE (biochemical pActivity 5.81); ACHE (inhibitor; biochemical pActivity 7.7)
(-)-DEBROMOFLUSTRAMINE B: BCHE (biochemical pActivity 5.86)
PD181519: BCHE (biochemical pActivity 5.87)
PD182006: BCHE (biochemical pActivity 5.87)
PD178063: BCHE (biochemical pActivity 5.89)
PD135954: BCHE (biochemical pActivity 5.89); ACHE (covalent)
PD179139: BCHE (biochemical pActivity 5.9); CES2 (biochemical pActivity 8.3)
Isosorbide-di-(butylcarbamate): BCHE (biochemical pActivity 5.91)
γ-Carboline: BCHE (biochemical pActivity 5.92); ACHE (cellular pActivity 4.67)
PD135648: BCHE (biochemical pActivity 5.92); ACHE (covalent)
PD135957: BCHE (biochemical pActivity 5.92); ACHE (covalent)
PD182957: BCHE (biochemical pActivity 5.94); ACHE (biochemical pActivity 6.11)
PD135949: BCHE (biochemical pActivity 5.96); ACHE (covalent)
PD189215: BCHE (biochemical pActivity 5.99); SCN9A (biochemical pActivity 5.8; cellular pActivity 5.8)
PD135654: BCHE (biochemical pActivity 6.0); ACHE (covalent)
PD185937: BCHE (biochemical pActivity 6.01)
PD241800: BCHE (biochemical pActivity 6.01); ACHE (biochemical pActivity 6.89); BACE1 (biochemical pActivity 6.01)
PD135671: BCHE (biochemical pActivity 6.04); ACHE (covalent)
PD185897: BCHE (biochemical pActivity 6.05)
PD178075: BCHE (biochemical pActivity 6.09)
NORMELINONINE F: BCHE (biochemical pActivity 6.1); ACHE (biochemical pActivity 5.39); MAOA (biochemical pActivity 5.84)
Cyclosal-d4TMP: BCHE (biochemical pActivity 6.11); ACHE (covalent)
PD181464: BCHE (biochemical pActivity 6.15)
PD187556: BCHE (biochemical pActivity 6.15)
PD185935: BCHE (biochemical pActivity 6.16)
